PD231893
Homo sapiens, Probes & Drugs

Targets (7):
- AMPC: biochemical pActivity 5.05
- RXFP1 (relaxin family peptide receptor 1): biochemical pActivity 4.5
- SIRT3 (sirtuin 3): biochemical pActivity 4.12; cellular pActivity 5.41
- RAB9A (RAB9A, member RAS oncogene family): biochemical pActivity 5.5
- MIF (macrophage migration inhibitory factor): biochemical pActivity 6.41
- ERAP1 (endoplasmic reticulum aminopeptidase 1): biochemical pActivity 5.51
- NPC1 (NPC intracellular cholesterol transporter 1): biochemical pActivity 5.9
